Organism: Homo sapiens
Source: Enrichr library Jensen TISSUES
Set type: genes or proteins expressed in a tissue or cell type
Resource: http://tissues.jensenlab.org/

Genes (24):
- AMIGO2 (adhesion molecule with Ig like domain 2)
- BCS1L (BCS1 ubiquinol-cytochrome c reductase complex chaperone)
- BMP2 (bone morphogenetic protein 2)
- CLSTN2 (calsyntenin 2)
- COL2A1 (collagen type II alpha 1 chain)
- DNAJC15 (DnaJ heat shock protein family (Hsp40) member C15)
- EGFL6 (EGF like domain multiple 6)
- FAM8A1 (family with sequence similarity 8 member A1)
- FGF18 (fibroblast growth factor 18)
- HOXD13 (homeobox D13)
- IGF1 (insulin like growth factor 1)
- IHH (Indian hedgehog signaling molecule)
- LRP4 (LDL receptor related protein 4)
- MC3R (melanocortin 3 receptor)
- MT4 (metallothionein 4)
- PTH (parathyroid hormone)
- PTHLH (parathyroid hormone like hormone)
- ROR2 (ROR family WNT receptor 2)
- RSPRY1 (ring finger and SPRY domain containing 1)
- SLC40A1 (solute carrier family 40 member 1)
- TOE1 (target of EGR1, exonuclease)
- TRAPPC9 (trafficking protein particle complex subunit 9)
- ZFYVE16 (zinc finger FYVE-type containing 16)
- ZNF407 (zinc finger protein 407)

Gene set: Metatarsal_bone
